Organism: Saccharomyces cerevisiae
Source: YeastEnrichr library GO Biological Process 2018
Set type: genes annotated to a Gene Ontology biological process

Genes (45):
- NPL6 (Npl6p)
- ARG5
- SPT4 (transcription elongation factor SPT4)
- HOS2 (histone deacetylase HOS2)
- YPR196W (putative maltose-responsive transcription factor)
- HAP3 (Hap3p)
- NHP6A (high-mobility group nucleosome-binding protein)
- NUP84 (Nup84p)
- HSL7 (protein arginine N-methyltransferase)
- HYM1 (Hym1p)
- CRZ1 (DNA-binding transcription factor CRZ1)
- GIM5 (Gim5p)
- SWP82 (Swp82p)
- NUP133 (Nup133p)
- SET3 (histone-binding protein SET3)
- NHP10 (Nhp10p)
- BUD14 (protein phosphatase regulator BUD14)
- MHR1 (mitochondrial 54S ribosomal protein mL67 MHR1)
- SET2 (histone methyltransferase SET2)
- OTU1 (ubiquitin-specific protease OTU1)
- MAL33 (transcription factor MAL33)
- SIF2 (Sif2p)
- NUP53 (FG-nucleoporin NUP53)
- RSC8 (Rsc8p)
- RSF2 (Rsf2p)
- ARP4 (Arp4p)
- CHS5 (Chs5p)
- VHR2 (Vhr2p)
- SWD1 (COMPASS subunit protein SWD1)
- RSC30 (Rsc30p)
- MLP2 (Mlp2p)
- HMT1 (protein-arginine omega-N methyltransferase HMT1)
- ABF2 (DNA-binding protein ABF2)
- SEF1 (Sef1p)
- HHO1 (histone H1)
- STH1 (RSC chromatin remodeling complex ATPase subunit STH1)
- SNT1 (Snt1p)
- SAP30 (Sap30p)
- MAL13 (transcription factor MAL13)
- CTR9 (Ctr9p)
- SPP1 (Spp1p)
- LEU3 (leucine-responsive transcriptional regulator LEU3)
- ASM4 (FG-nucleoporin ASM4)
- RSC3 (Rsc3p)
- NHP6B (high-mobility group nucleosome-binding protein)

Gene set: regulation of nucleic acid-templated transcription (GO:1903506)
